Organism: Drosophila melanogaster
Source: Gene Ontology annotations
Aspect: biological process
Evidence codes: IMP mutant phenotype

Genes annotated directly (1):
- Parp1 (Poly-(ADP-ribose) polymerase 1): involved in, IMP PMID:22242017

GO term: protein localization to nucleolus
A process in which a protein is transported to, or maintained in, a location within a nucleolus.
Identifier: GO:1902570
Synonyms: protein localisation in nucleolus; protein localisation to nucleolus; protein localization in nucleolus
Parent terms: is a protein localization to nucleus
